Organism: Homo sapiens
Source: ChEA3 tissue library, pancreas
Content: genes co-expressed with the factor in samples of this tissue

Co-expressed genes (300):
ZNF426, ZNF493, CCDC30, LPO, TMEM192, NPAP1, HYKK, CCDC27, SYNPO2L, FAM186A, ZNF19, CTCFL, RYR3, PDE6A, CYP4F8, KIF6, SLC1A6, XKR4, AGBL1, CHRM5, ARHGAP28, RP11-484L7.2, TCTN1, EFCAB12, DRC8,
OPRM1, CCL16, LINC02898, RP11-74M13.4, ZNF788P, CNGB1, MTO1, FGGY, FAM47E, ZNF470, KLHL33, PLEKHD1, LRRC74B, RP11-646I6.3, HTRA4, MGAT4C, LECT2, C12orf76, FYB2, GLIPR1L2, GPALPP1, REDIC1, ZNF273, TAF1L, ACSM2A,
DYNAP, KIAA2012, DELEC1, CRYBB2P1, ZNF429, INO80C, TOGARAM2, ST8SIA5, RNFT2, AP4S1, KIR3DX1, NOS2P3, RP5-1063M23.3, ACSBG1, DNAAF4, PPP5D1P, TEX9, ZSCAN5A, OLA1P3, SLC2A5, L2HGDH, STK33, NEDD4, SLC4A5, RP11-157L3.11,
IRAK1BP1, DRAXIN, HELB, LINC00680, PUS7L, RP11-307A17.2, ACADSB, RPL23AP82, RP11-308D16.2, ZBTB8B, ACBD7, CA5A, KCNV1, RP5-1000K24.2, CFAP92, HLA-DQA1, TIGD1, MED9, DDHD1, SPATA31A7, ZNF549, CSPG4P12, ADH4, ADGB, MCF2L2,
SIGLEC8, CDKL5, ANKLE1, CYSLTR1, PLA2G4D, KCNE1, SAG, ZNF519, KCNG4, WDPCP, DPY19L2P2, SMAD2, SRARP, ZNF527, ZC3H11D, RP11-10O17.1, TOR1AIP2, SLC24A4, PCDHA4, ALG11, ZNF667, YAF2, ZNF674, GYG2P1, ZNF557,
ADGRD2, PRDM7, GOLGA2P11, PPIP5K2, RGR, MYO15A, C12orf60, TPH2, POLR1HASP, GOLGA6L22, GRM6, ZNF445, CFAP69, ZNF200, CCT6B, CYB5R4, CHP2, DNM1P51, CACNB4, KCNB1, SIAH1, SIGLEC11, RP11-153I24.5, KLRD1, POU5F2,
GSTO2, RPS6KA5, ZNF506, SLC27A5, USP17L7, HERC2P8, GLB1L3, HAMP, ZNF766, ASPA, ANKRD20A19P, SHC4, GOLGA8R, OPHN1, ZNF562, IGFL4, WHAMMP3, C10orf71, FAM221A, AL023806.1, NXNL2, LINC00933, MTRFR, CCDC122, ZNF793,
MOBP, CHRNB4, ZNF585A, CYB5R5, ZKSCAN3, CLN5, CATSPERG, OR7D2, ACSM2B, ZNF891, TTC7B, OR11A1, CPN2, C1QTNF9, TVP23A, ZNF670-ZNF695, ZNF835, GALR1, ANKRD20A3P, GPR26, ERVW-1, TTC16, EPS15P1, C4BPB, XKR5,
CHRNA7, RP1-274L7.4, RP11-124L9.2, LILRB5, NAPG, SLC14A2, AC008132.13, ZNF80, ASB3, CCDC125, GTF2IP7, C4orf36, SEPTIN7P2, PRDM14, ZNF773, TMC2, FGF13, POU2AF1, CDH8, HERC2P5, ATXN3, PARP15, UTS2B, KYNU, SSBP2,
B4GALNT2, CFAP54, GARRE1, AKR1B15, SLC22A25, WHAMMP2, RP11-455G16.1, RP11-638I8.1, CRX, RILPL2, NTRK3, CFAP74, RP11-111M22.2, PATE4, TMEM116, RDH16, ALG9, RP11-226E21.4, ZNF490, CTD-2554C21.2, SPATA31C1, RP11-452D2.2, CNKSR3, CMSS1, KLF8,
METTL6, ABCA6, ZNF844, CAPS2, KCTD19, OR7E94P, ZNF660, ABCC9, GADL1, RP11-169L17.3, LILRB4, HYDIN, APOL4, GNRHR2, LRRTM4, TTC34, SIGLEC10, MSANTD1, SFTPB, PSPN, HNRNPA1P54, CICP11, ARL17A, CYP1A2, SUCLG2P4,
SMG1P7, SPEF2, NEGR1, PRORY, POTEC, ASB4, TSPAN10, NANOG, KATNAL2, FTO, OTOA, SFXN2, FBXO24, CECR7, PXMP4, GOSR1, RP11-9J18.1, TPTE2P2, RBFOX3, ZNF556, RIMS2, RD3, PATE2, GSTZ1, HLA-L

Transcription factor: ZNF675 (zinc finger protein 675)
